GO term: negative regulation of myeloid progenitor cell differentiation
Species: Gallus gallus
Database: Gene Ontology annotations
Description: Any process that stops, prevents or reduces the frequency, rate or extent of myeloid progenitor cell differentiation.
Identifier: GO:1905454
Synonyms: down regulation of myeloid progenitor cell differentiation; down-regulation of myeloid progenitor cell differentiation; downregulation of myeloid progenitor cell differentiation
Parent terms: is a negative regulation of hematopoietic progenitor cell differentiation; is a regulation of myeloid progenitor cell differentiation
Regulates: negatively regulates myeloid progenitor cell differentiation
Aspect: biological process
Evidence codes: IBA biological aspect of ancestor; IEA electronic annotation

Genes annotated directly (1):
- DPF2 (double PHD fingers 2): involved in, IBA; IEA
